Set: Familial idiopathic basal ganglia calcification
Species: Homo sapiens
Database: Enrichr library Rare Diseases AutoRIF Gene Lists
Set type: genes associated with a disease
Resource: https://amp.pharm.mssm.edu/geneshot/

Genes (35):
- MIA2 (MIA SH3 domain ER export factor 2)
- CHIA (chitinase acidic)
- MAF (MAF bZIP transcription factor)
- SLC20A1 (solute carrier family 20 member 1)
- ABCC6 (ATP binding cassette subfamily C member 6)
- REN (renin)
- NRG1 (neuregulin 1)
- PDGFRA (platelet derived growth factor receptor alpha)
- EIF4G1 (eukaryotic translation initiation factor 4 gamma 1)
- SNTG1 (syntrophin gamma 1)
- NT5E (5'-nucleotidase ecto)
- APOE (apolipoprotein E)
- PDGFRB (platelet derived growth factor receptor beta)
- ENPP1 (ectonucleotide pyrophosphatase/phosphodiesterase 1)
- TNN (tenascin N)
- PRRT2 (proline rich transmembrane protein 2)
- GPI (glucose-6-phosphate isomerase)
- SLC20A2 (solute carrier family 20 member 2)
- FAH (fumarylacetoacetate hydrolase)
- ISG15 (ISG15 ubiquitin like modifier)
- PDGFB (platelet derived growth factor subunit B)
- SPP2 (secreted phosphoprotein 2)
- PTH (parathyroid hormone)
- VPS35 (VPS35 retromer complex component)
- PANK2 (pantothenate kinase 2)
- FES (FES proto-oncogene, tyrosine kinase)
- UBC (ubiquitin C)
- BCHE (butyrylcholinesterase)
- STAT3 (signal transducer and activator of transcription 3)
- HIRA (histone cell cycle regulator)
- XPR1 (xenotropic and polytropic retrovirus receptor 1)
- GATA3 (GATA binding protein 3)
- APP (amyloid beta precursor protein)
- MARS1 (methionyl-tRNA synthetase 1)
- PRKN (parkin RBR E3 ubiquitin protein ligase)
